Organism: Xenopus tropicalis
Source: Alliance of Genome Resources disease annotations
Evidence codes: IEA electronic annotation

Associated genes (10):
- ccl20 (C-C motif chemokine ligand 20): marker via orthology, IEA based on CCL20 (Hsa)
- ccl20.2 (C-C motif chemokine 20 gene 2): marker via orthology, IEA based on CCL20 (Hsa)
- ccl20a (C-C motif chemokine 20): marker via orthology, IEA based on CCL20 (Hsa)
- ccr2 (chemokine (C-C motif) receptor 2): marker via orthology, IEA based on CCR2 (Hsa)
- ccr6 (chemokine (C-C motif) receptor 6): marker via orthology, IEA based on CCR6 (Hsa)
- LOC100485927 (toll-like receptor 2 type-2): marker via orthology, IEA based on Tlr2 (Rno)
- mbl2 (mannose binding lectin 2): implicated via orthology, IEA based on MBL2 (Hsa)
- mhc2-dab (major histocompatibility complex, class II, DA beta): marker via orthology, IEA based on RT1-Db1 (Rno)
- ptx3 (pentraxin 3): implicated via orthology, IEA based on PTX3 (Hsa)
- tlr2 (toll like receptor 2): marker via orthology, IEA based on Tlr2 (Rno)

Further genes annotated to more specific terms (112):
cxcl8a, fthi, tlr1, arpc5, smap2, anp32b, rragc, skp1, sec13, LOC100497863, ada.2, LOC100498016, comt.2, apcs.3, pstpip2, dhx36, azin1, hbg2, crp.1, nos2, bpi, MGC75752, LOC105947414, pdcd1, crp.2,
smap1, fgf2, anp32c, fut6.2, prkd1, mapk8, LOC100497894, cxcl2, LOC100485897, plat, eif4e1b, rragd, cd274, fut4, il1r1, ubxn4, LOC100492966, MGC76132, tf, clec4ml, fut6, anp32a, smarce1, LOC108646250, apcs.2,
eloa, sdhaf4, prkd3, tnfrsf1a, il1b, muc1, fut3, MGC79725, comt, fut9, XB5763442, LOC101734099, stat1, LOC100496716, il18, vegfa, cxcl8a.2, XB5745823, anp32e, cxcr3.2, cxcl8b.2, fth1, mhc1-uaa, dennd1b, XB5889249,
fut7, trmt6, arf6.2, LOC100492134, nup43, LOC100494223, lpin2, c3, ada, gc, cftr, vegfb, LOC101735171, cfb, mhc1-uca, hbe1.2, il17ra, LOC105946938, tlr6, LOC100497762, LOC100135405, bpil, LOC100497914, fut5, eif4e,
cct2, rela, itih4, arf6, hbe1, il17rc, tnf, LOC100491968, bpi5, tlr9, arpc5l, hhex

Disease: fungal infectious disease
A disease by infectious agent that results in infection, has material basis in Fungi, which pass the resistance barriers of the human or animal body.
Identifier: DOID:1564
Synonyms: Fungal Disease; fungal diseases; Fungal Infection; fungal infections; Fungus Disease; Fungus Diseases
Parent terms: is a Bacterial Infections and Mycoses
Child terms with annotated genes: cutaneous mycosis (47); subcutaneous mycosis (7); systemic mycosis (108); infective endocarditis (3); osteomyelitis (11); cryptococcosis (4); Central Nervous System Fungal Infections (3); Zygomycosis (5); Fungal Lung Diseases (44); Invasive Fungal Infections (24); Pneumocystis Infections (12)
